Gene list: PLASMA OMEGA-6 POLYUNSATURATED FATTY ACID LEVELS (ARACHIDONIC ACID)
Species: Homo sapiens
Database: Enrichr library GWAS Catalog 2025
Set type: genes mapped to variants associated with a trait
Resource: https://www.ebi.ac.uk/gwas

Genes (23):
- AHNAK (AHNAK nucleoprotein)
- BEST1 (bestrophin 1)
- DAGLA (diacylglycerol lipase alpha)
- FADS1 (fatty acid desaturase 1)
- FADS2 (fatty acid desaturase 2)
- FADS3 (fatty acid desaturase 3)
- FEN1 (flap structure-specific endonuclease 1)
- FTH1 (ferritin heavy chain 1)
- GCFC2 (GC-rich sequence DNA-binding factor 2)
- INCENP (inner centromere protein)
- MYRF (myelin regulatory factor)
- NTAN1 (N-terminal asparagine amidase)
- PDXDC1 (pyridoxal dependent decarboxylase domain containing 1)
- PTCHD4 (patched domain containing 4)
- PTCRA (pre T cell antigen receptor alpha)
- RAB3IL1 (RAB3A interacting protein like 1)
- RPL7L1 (ribosomal protein L7 like 1)
- SCGB1D1 (secretoglobin family 1D member 1)
- SCGB2A1 (secretoglobin family 2A member 1)
- SCGB2A2 (secretoglobin family 2A member 2)
- SLC22A5 (solute carrier family 22 member 5)
- SYT7 (synaptotagmin 7)
- TMEM39A (transmembrane protein 39A)
